Organism: Homo sapiens
Source: Human Phenotype Ontology gene annotations

Genes with this phenotype in their diseases (1):
- IRF6 (interferon regulatory factor 6): autosomal dominant popliteal pterygium syndrome (OMIM:119500)

Phenotype: Pyramidal skinfold extending from the base to the top of the nails
Pyramidal skinfold extending from the base to the top of the nails is a rare and distinctive anomaly seen in popliteal pterygia syndrome.
Identifier: HP:0009758
Parent terms: is a Abnormal nail morphology
